Relations of Homo sapiens SPRR1B in curated interaction databases, through Pathway Commons

SPRR1B interacts with ARG1 (BioGRID) [PMID 24981860]; ASF1A (IntAct/BioGRID) [PMID 24981860]; CABIN1 (BioGRID) [PMID 24981860]; CALML5 (BioGRID) [PMID 24981860]; CBX1 (IntAct/BioGRID) [PMID 27705803]; CBX3 (IntAct/BioGRID) [PMID 27705803]; CCR1 (BioGRID) [PMID 33961781]; CDAN1 (BioGRID) [PMID 24981860]; CDIN1 (BioGRID) [PMID 24981860]; CFTR (IntAct/BioGRID) [PMID 26618866]; E2F6 (IntAct/BioGRID) [PMID 27705803]; EEF2K (BioGRID) [PMID 33961781]; ESR2 (IntAct/BioGRID) [PMID 21182203, 29509190]; FABP5 (BioGRID) [PMID 24981860]; GABPA (BioGRID) [PMID 33961781]; HDAC2 (BioGRID) [PMID 30737378]; HIRA (BioGRID) [PMID 24981860]; ITGA9 (IntAct/BioGRID) [PMID 28514442, 33961781]; KDM4A (IntAct/BioGRID) [PMID 24981860]; KMT5C (IntAct/BioGRID) [PMID 24981860]; KPRP (BioGRID) [PMID 24981860]; L3MBTL2 (IntAct/BioGRID) [PMID 27705803]; LRRC10 (BioGRID) [PMID 33961781]; LRRK2 (IntAct) [PMID 31046837]; MAX (IntAct/BioGRID) [PMID 27705803].
SPRR1B interacts with MRM1 (BioGRID) [PMID 33961781]; MYZAP (BioGRID) [PMID 24981860]; NDST2 (BioGRID) [PMID 33961781]; NUDT3 (BioGRID) [PMID 33961781]; PLEKHA4 (BioGRID) [PMID 31091453]; POC1B (BioGRID) [PMID 24981860]; POLR2M (IntAct/BioGRID) [PMID 24981860]; PPL (BioGRID) [PMID 33961781]; PPP2R2B (BioGRID) [PMID 33961781]; RPAP2 (IntAct/BioGRID) [PMID 24981860]; SCML2 (IntAct/BioGRID) [PMID 24981860]; ST6GALNAC6 (BioGRID) [PMID 33961781]; ST7 (BioGRID) [PMID 33961781]; STAG2 (IntAct/BioGRID) [PMID 24981860]; TAGLN (IntAct) [PMID 32774160]; TANK (IntAct/BioGRID) [PMID 30561431]; TLK2 (BioGRID) [PMID 24981860]; UBN1 (BioGRID) [PMID 24981860]; UBN2 (BioGRID) [PMID 24981860]; USF2 (IntAct) [PMID 17353931]; ZC3HC1 (BioGRID) [PMID 33961781].